# chronic asthma

Organism: Drosophila melanogaster
Source: Alliance of Genome Resources disease annotations
Evidence codes: IEA electronic annotation

An asthma that is characterized by the development of persistent airway inflammation and recurrent attacks of breathlessness and wheezing, which vary in severity and frequency.

Associated genes (1):
- PGAP3 (Post-GPI attachment to proteins 3): implicated via orthology, IEA based on PGAP3 (Hsa)

Further genes annotated to more specific terms (43):
- CG9799 (uncharacterized protein)
- Cyp12a5 (Cytochrome P450 12a5)
- nan (nanchung)
- Cyp12b2 (Cytochrome P450 12b2)
- alpha-Cat (alpha Catenin)
- CG7768 (uncharacterized protein)
- Ac13E (Adenylyl cyclase 13E)
- Sema2a (Semaphorin 2a)
- Octbeta2R (Octopamine beta2 receptor)
- Cht11 (Chitinase 11)
- ltl (larval translucida)
- Cyp12a4 (Cytochrome P450 12a4)
- CG10211 (uncharacterized protein)
- GstS1 (Glutathione S transferase S1)
- CG7497 (uncharacterized protein)
- dnc (dunce)
- TrpA1 (Transient receptor potential cation channel A1)
- Cyp301a1 (Cytochrome P450 301a1)
- Cht8 (Chitinase 8)
- Cyp12e1 (Cytochrome P450 12e1)
- H2.0 (Homeodomain protein 2.0)
- Cyp12c1 (Cytochrome P450 12c1)
- Stip1 (Stress induced phosphoprotein 1)
- Cht10 (Chitinase 10)
- CG18659 (uncharacterized protein)
- Pxd (Peroxidase)
- ORMDL (Orosomucoid 1-like)
- Cyp12d1-p (Cytochrome P450 12d1 proximal)
- Octbeta3R (Octopamine beta3 receptor)
- Cyp1 (Cyclophilin 1)
- Cyp12d1-d (Cytochrome P450 12d1 distal)
- Cyp49a1 (Cytochrome P450 49a1)
- TkR99D (Tachykinin-like receptor at 99D)
- Hsc70-1 (Heat shock protein 70 cognate 1)
- Nos (Nitric oxide synthase)
- Cht7 (Chitinase 7)
- shg (shotgun)
- Hr3 (Hormone receptor 3)
- CCAP-R (Crustacean cardioactive peptide receptor)
- Fili (Fish-lips)
- CG32354 (uncharacterized protein)
- cact (cactus)
- Hr96 (Hormone receptor-like in 96)

Identifier: DOID:0080809
Synonyms: chronic obstructive asthma; chronic obstructive asthma with acute exacerbation; chronic obstructive asthma with status asthmaticus
Parent terms: is a asthma
Child terms with annotated genes: extrinsic asthma (20); childhood-onset asthma (25); nocturnal asthma (2); intrinsic asthma (12)
